Organism: Homo sapiens
Source: Enrichr library Rummagene signatures
Set type: gene sets mined from supplementary tables of open-access papers
Resource: https://rummagene.com/

Labelled up (167):
STARD13, FOS, FZD7, TIPARP, KLF5, NEDD9, KLF6, OTUD1, CCN1, MBLAC2, KRCC1, IGFBP7, ZNF124, H3C15, DUSP1, PMAIP1, BCL2L11, ZNF346, CITED2, ARID5B, HNRNPA1L3, DNAJC6, FRAT1, FZD10, GADD45A,
RSRP1, UBALD2, ZNF136, ZBTB1, CIRBP, TMEM182, MBD5, BAIAP2, SLC2A3, HBP1, KLHL21, APOLD1, CSRNP3, H2BC11, DNAJB9, PAG1, H2BC5, SDHAF4, IFRD1, FAM53C, AKAP13, FAM13B, CDKN1B, H3C13, TSC22D3,
FAM43A, FRAT2, EGR1, HNRNPD, SAT1, OSER1, RHEBL1, PIM3, PDZRN3, KLHL24, TGIF1, H2AC4, DLC1, CYP2U1, SPRY2, SFPQ, ANKRA2, TNFSF9, CLK1, ITPRIP, OGA, ZNF557, LURAP1L, COTL1, DDIT3,
AP5Z1, SMAD7, MXD1, GADD45B, PIM1, PPP1R15A, HTR2C, ZBTB10, PELI1, RC3H1, DDX11, ZNF558, ZFAND2A, H3C14, RGS2, ASCL1, HAS3, GNGT1, H2AC8, RORA, AVPI1, SIRT4, RABGGTB, GLS, HNRNPA1L2,
CCNT2, KLHDC1, ZNF23, ZNF207, MYLIP, TRIB1, KLHL28, PPP1R10, HES1, KANSL1L, PKN2, DDX12P, SLC2A14, RHOB, SMAD6, SHISA2, CDKN2AIP, GEM, KHDRBS1, CD44, ARRDC3, KCNH5, ANKRD1, DUSP10, TXNIP,
KLHL5, NR4A3, BHLHE40, ZFPM2, SRGAP2, COX19, ID4, SLFN5, ZNF670, SESN3, ATF3, HELQ, PNRC1, CCNG2, RASSF1, RFX3, EIF1, FBXL14, SMIM7, TBCEL, H3C2, DCLRE1C, TEX19, SIK1, JMJD1C,
ZSWIM6, ZNF280C, KLF2, PAQR8, BTG1, STOX1, NR4A2, BCL6, CREBRF, H2AJ, H1-6, JUN, DDX11L8, UBE2B, HNRNPA1, TBX3, IRF2BP2

Gene list: PMC4770209-supp Gkv1120 nar-02024-f-2015-File003.xlsx-Up regulated-Gene Symbol
Study: PMC4770209
